Organism: Homo sapiens
Source: miEAA, NPInter mature

microRNAs (45):
hsa-miR-3163, hsa-miR-548q, hsa-miR-106b-3p, hsa-miR-17-3p, hsa-miR-302d-3p, hsa-miR-924, hsa-miR-543, hsa-miR-20a-3p, hsa-miR-603, hsa-miR-4306, hsa-miR-142-3p, hsa-miR-373-3p, hsa-miR-302c-3p, hsa-miR-93-3p, hsa-miR-874-3p, hsa-miR-514b-3p, hsa-miR-516b-3p, hsa-miR-145-3p, hsa-miR-519d-3p, hsa-miR-526b-3p, hsa-miR-520d-3p, hsa-miR-372-3p, hsa-miR-520a-3p, hsa-miR-640, hsa-miR-4270,
hsa-miR-181a-3p, hsa-miR-302e, hsa-miR-545-3p, hsa-miR-4644, hsa-miR-516a-3p, hsa-miR-520c-3p, hsa-miR-520e-3p, hsa-miR-570-3p, hsa-miR-20b-3p, hsa-miR-582-3p, hsa-miR-3065-3p, hsa-miR-302a-3p, hsa-miR-185-3p, hsa-miR-302b-3p, hsa-miR-146b-3p, hsa-miR-92a-2-5p, hsa-miR-106a-3p, hsa-miR-520f-3p, hsa-miR-520b-3p, hsa-miR-1237-3p

microRNA set: TBC1D20
